PMC6938365-pone.0226733.s020.txt--ZNF217 ZNF217
Homo sapiens, Enrichr library Rummagene transcription factors

Study: PMC6938365
Set type: gene sets mined from supplementary tables of open-access papers
Resource: https://rummagene.com/

Genes (54):
ADK ALOXE3 ANKH ARHGEF3 B3GALT5 BCL6 CALHM2 CCDC85C CD302 CDC42EP4 CDH12 CRIM1 CRTAC1 CSAD DAPK1 DEPTOR DOCK9 DPYD EHD1 EXPH5 FXYD7 GRB14 IL16 IL6R ITPR1
LRIG1 MAL2 MTHFD1L MTUS2 MYO6 NCALD NTNG1 OSBPL3 PKIB PKP2 PLCXD2 PLPP3 PPL PTPRD RAB26 RAP1GAP2 RAPGEF5 RNF144B RREB1 SIDT1 SMARCA2 SMARCD2 SNTG2 SPARCL1 SYNPR
TNFAIP8 TPD52L1 XXYLT1 ZHX2
